PTRF
Homo sapiens, Harmonizome dataset NURSA Protein-Protein Interactions

polymerase I and transcript release factor. This gene encodes a protein that enables the dissociation of paused ternary polymerase I transcription complexes from the 3' end of pre-rRNA transcripts. This protein regulates rRNA transcription by promoting the dissociation of transcription complexes and the reinitiation of polymerase I on nascent rRNA transcripts. This protein also localizes to caveolae at the plasma membrane and is thought to play a critical role in the formation of caveolae and the stabilization of caveolins. This protein translocates from caveolae to the cytoplasm after insulin stimulation. Caveolae contain truncated forms of this protein and may be the site of phosphorylation-dependent proteolysis. This protein is also thought to modify lipid metabolism and insulin-regulated gene expression. Mutations in this gene result in a disorder characterized by generalized lipodystrophy and muscular dystrophy. [provided by RefSeq, Nov 2009] (NCBI Entrez Gene Database, 284119)

Link: http://www.ncbi.nlm.nih.gov/gene/284119
Set type: interacting protein
Association: protein-protein associations by co-occurrence of proteins in complexes recovered using IP-MS
Measurement: protein complex by immuno-precipitation followed by mass spectrometry

Genes (1):
WDHD1
